Gene list: RPS6KB1
Species: Homo sapiens
Database: Harmonizome dataset KEA Substrates of Kinases
Description: ribosomal protein S6 kinase, 70kDa, polypeptide 1. This gene encodes a member of the ribosomal S6 kinase family of serine/threonine kinases. The encoded protein responds to mTOR (mammalian target of rapamycin) signaling to promote protein synthesis, cell growth, and cell proliferation. Activity of this gene has been associated with human cancer. Alternatively spliced transcript variants have been observed. The use of alternative translation start sites results in isoforms with longer or shorter N-termini which may differ in their subcellular localizations. There are two pseudogenes for this gene on chromosome 17. [provided by RefSeq, Jan 2013] (NCBI Entrez Gene Database, 6198)
Link: http://www.ncbi.nlm.nih.gov/gene/6198
Set type: kinase
Association: substrate-kinase associations from low-throughput or high-throughput phosphoproteomics data
Measurement: association by data aggregation

Genes (40):
- AKT1 (AKT serine/threonine kinase 1)
- BACH2 (BACH transcriptional regulator 2)
- CAD (carbamoyl-phosphate synthetase 2, aspartate transcarbamylase, and dihydroorotase)
- CAMK2D (calcium/calmodulin dependent protein kinase II delta)
- CCT2 (chaperonin containing TCP1 subunit 2)
- CDK1 (cyclin dependent kinase 1)
- CREM (cAMP responsive element modulator)
- CSNK2B (casein kinase 2 beta)
- DAGLA (diacylglycerol lipase alpha)
- DEPTOR (DEP domain containing MTOR interacting protein)
- EEF2K (eukaryotic elongation factor 2 kinase)
- EIF4B (eukaryotic translation initiation factor 4B)
- ESR1 (estrogen receptor 1)
- FADD (Fas associated via death domain)
- FMR1 (fragile X messenger ribonucleoprotein 1)
- FOS (Fos proto-oncogene, AP-1 transcription factor subunit)
- GRIA1 (glutamate ionotropic receptor AMPA type subunit 1)
- GSK3B (glycogen synthase kinase 3 beta)
- IRS1 (insulin receptor substrate 1)
- MAPT (microtubule associated protein tau)
- MDM2 (MDM2 proto-oncogene)
- MTOR (mechanistic target of rapamycin kinase)
- MXD1 (MAX dimerization protein 1)
- NCBP1 (nuclear cap binding protein subunit 1)
- NDRG2 (NDRG family member 2)
- PDCD4 (programmed cell death 4)
- PDPK1 (3-phosphoinositide dependent protein kinase 1)
- PIN1 (peptidylprolyl cis/trans isomerase, NIMA-interacting 1)
- POLDIP3 (DNA polymerase delta interacting protein 3)
- RICTOR (RPTOR independent companion of MTOR complex 2)
- RPS6 (ribosomal protein S6)
- RPS6KA1 (ribosomal protein S6 kinase A1)
- RPS6KA2 (ribosomal protein S6 kinase A2)
- RPS6KA3 (ribosomal protein S6 kinase A3)
- RPS6KB1 (ribosomal protein S6 kinase B1)
- RPTOR (regulatory associated protein of MTOR complex 1)
- STK11 (serine/threonine kinase 11)
- TP63 (tumor protein p63)
- XPO1 (exportin 1)
- ZBTB49 (zinc finger and BTB domain containing 49)
